# NAD+ biosynthetic process

Organism: Canis lupus familiaris
Source: Gene Ontology annotations
Aspect: biological process
Evidence codes: IBA biological aspect of ancestor; IEA electronic annotation

The chemical reactions and pathways resulting in the formation of nicotinamide adenine dinucleotide (NAD+), a coenzyme that interconverts with its reduced form, NADH, in many redox and catabolic reactions. NAD+ is derived from various sources including vitamin B3.

Genes annotated directly (1):
- QPRT (quinolinate phosphoribosyltransferase): involved in, IEA; IBA

Genes annotated directly: involved in, IEA (9):
ASPDH HAAO KYNU NADSYN1 NAMPT NAPRT NMNAT1 NMNAT2 NMNAT3

Further genes annotated to more specific terms (6):
- AFMID (arylformamidase)
- IDO1 (indoleamine 2,3-dioxygenase 1)
- IDO2 (indoleamine 2,3-dioxygenase 2)
- KMO (kynurenine 3-monooxygenase)
- PNP (purine nucleoside phosphorylase)
- SLC25A51 (solute carrier family 25 member 51)

Identifier: GO:0009435
Synonyms: NAD (oxidized) biosynthesis; NAD (oxidized) biosynthetic process; NAD (reduced) biosynthesis; NAD (reduced) biosynthetic process; NAD anabolism; NAD biosynthesis
Parent terms: is a purine nucleotide biosynthetic process; is a nicotinamide nucleotide biosynthetic process; is a NAD+ metabolic process
Child terms with annotated genes: 'de novo' NAD+ biosynthetic process from L-tryptophan (8); NAD+ biosynthetic process via the salvage pathway (5)
